HOXB9
Homo sapiens, Harmonizome dataset Pathway Commons Protein-Protein Interactions

homeobox B9. This gene is a member of the Abd-B homeobox family and encodes a protein with a homeobox DNA-binding domain. It is included in a cluster of homeobox B genes located on chromosome 17. The encoded nuclear protein functions as a sequence-specific transcription factor that is involved in cell proliferation and differentiation. Increased expression of this gene is associated with some cases of leukemia, prostate cancer and lung cancer. [provided by RefSeq, Jul 2008] (NCBI Entrez Gene Database, 3219)

Link: http://www.ncbi.nlm.nih.gov/gene/3219
Set type: interacting protein
Association: protein-protein associations from low-throughput or high-throughput protein-protein interaction data
Measurement: association by data aggregation

Genes (263):
AASDHPPT, ABL1, ACTR1A, AHCYL2, AKAP11, ALKBH2, ALYREF, ANAPC10, ANKRD17, ANXA2, AP3B1, ARCN1, ARL1, ARL8B, ASF1A, ASH2L, ATG7, BACH1, BCAS2, BCL7C, BET1, BTG1, BTG2, C11orf58, C1orf35,
CAD, CAMSAP3, CCDC59, CDC23, CDC42, CDK2, CELF2, CEP55, CFL1, CHAF1A, CHEK1, CLASP1, CNN3, CNOT12, COA5, COL1A1, COX5B, CPSF6, CREBBP, CSE1L, CSNK2A1, CSNK2B, CTPS1, CTTN, CUL2,
CWC15, DAZAP1, DDX24, DEPDC7, DES, DMWD, DNAJA2, DNAJC9, DYNLL2, ECT2, EP300, EPB41L3, ESS2, FARSB, FIP1L1, FIS1, FLYWCH1, FTO, GATAD2A, GCN1, GFAP, GFM1, GFM2, GIPC1, GNL3L,
GNPAT, GPATCH4, GPHN, GPN3, GSTP1, GTSE1, GYS1, H1-3, HCFC1, HEY1, HIKESHI, HMGB1, HMMR, HNRNPA1, HOPX, HOXA9, HOXC8, HOXC9, HSP90AA1, IER3IP1, ING4, IPO5, KLF16, KRTAP4-12, LARP7,
LDHB, LENG1, LRRC1, LSM14A, LSM2, LZTS2, MAP7D2, MARCKS, MARK2, MAZ, MDFI, MED30, MED8, MEPCE, MICU1, MKI67, MRPL15, MRPL41, MRPL44, MRPL58, MRPL9, MRPS11, MRPS16, MRPS21, MRPS31,
MSANTD4, MSX1, MYBBP1A, MYH10, MYL12A, MYL6, MZT2B, NACA, NCOR1, NEFM, NRDC, NUP155, NUP188, NUP50, NUP93, PARK7, PARP1, PDCD2L, PDCD6, PDCD7, PEX5, PHTF1, PIN1, PLS3, POLR2A,
POLR2G, PPIL1, PPM1G, PPP2R2C, PPP2R2D, PRC1, PRMT1, PRPF19, PRPF31, PSME3IP1, PTBP3, RAB10, RAB1A, RAB23, RAB8B, RABAC1, RAC3, RAD54L2, RAE1, RAN, RANGAP1, RBFOX2, RBM39, RBPMS, RCBTB1,
RER1, RNF138, RNH1, RNPC3, RPL11, RPL30, RPL35A, RPL38, RPRD1A, RPS10, RPS11, RPS14, RPS19BP1, RPS27, RPS28, RPS4X, RPS7, RRBP1, SACK1D, SART1, SAT1, SCRIB, SDE2, SEC16A, SEC24B,
SEPTIN9, SERPINE1, SF3B5, SKA3, SLC5A3, SLX1B, SLX4, SMARCA5, SMARCB1, SNAP29, SNRNP35, SNRPA, SNRPE, SNX3, SOX15, SPZ1, SRI, SRP19, SSBP1, SSRP1, TAF15, TAL1, TARDBP, TBC1D4, TCOF1,
TERF2, TF, TFCP2, THOC2, TIA1, TIMM44, TK1, TMED10, TMPO, TNPO1, TNPO2, TNRC6C, TOPBP1, TP53, TRIM33, TRIP11, TTLL12, TUBA1A, TUBA1C, TUBB, TXN, UBA5, UBC, UBE2O, UBR5,
UPF1, UPF2, VAT1, WDR41, WDR48, XPO1, XPO5, YIPF1, YKT6, ZMAT5, ZNF282, ZNF408, ZNF768
